microRNA set: TBC1D8B
Species: Homo sapiens
Database: miEAA, NPInter mature

microRNAs (1):
- hsa-miR-30e-3p
